microRNA set: positive regulation of protein localization to synapse (GO:1902474)
Species: Homo sapiens
Database: miEAA, GO Annotations indirect mature

microRNAs (115):
hsa-miR-526b-5p hsa-miR-4427 hsa-miR-6798-5p hsa-miR-615-5p hsa-miR-34c-5p hsa-miR-7106-5p hsa-miR-8085 hsa-miR-938 hsa-miR-5698 hsa-miR-6883-5p hsa-miR-548s hsa-miR-6130 hsa-miR-5189-5p hsa-miR-3150b-3p hsa-miR-520h hsa-miR-186-5p hsa-miR-765 hsa-miR-6503-5p hsa-miR-520g-3p hsa-miR-1277-5p hsa-miR-2681-3p hsa-miR-7113-5p hsa-miR-4716-3p hsa-miR-26a-5p hsa-miR-4685-5p
hsa-miR-6825-5p hsa-miR-578 hsa-miR-3180-5p hsa-miR-21-5p hsa-miR-6837-5p hsa-miR-6858-5p hsa-miR-3154 hsa-miR-525-5p hsa-miR-378a-3p hsa-miR-4516 hsa-let-7c-3p hsa-miR-26b-5p hsa-miR-4689 hsa-miR-6083 hsa-miR-4452 hsa-miR-1915-5p hsa-miR-6760-5p hsa-miR-374a-5p hsa-miR-5187-3p hsa-miR-154-3p hsa-miR-5011-5p hsa-miR-129-2-3p hsa-miR-4527 hsa-miR-6741-5p hsa-miR-4710
hsa-miR-4434 hsa-miR-6886-3p hsa-miR-3689d hsa-miR-5703 hsa-miR-16-5p hsa-miR-8063 hsa-miR-3677-5p hsa-miR-30a-5p hsa-miR-33a-3p hsa-miR-1249-5p hsa-miR-4772-3p hsa-miR-7111-5p hsa-miR-129-1-3p hsa-miR-516a-3p hsa-miR-6133 hsa-miR-3179 hsa-miR-3926 hsa-miR-190a-3p hsa-miR-520a-5p hsa-miR-4680-3p hsa-miR-149-3p hsa-miR-6134 hsa-miR-6890-5p hsa-miR-155-5p hsa-miR-132-5p
hsa-miR-4728-5p hsa-miR-6731-5p hsa-miR-4723-5p hsa-miR-518a-5p hsa-miR-218-5p hsa-miR-4796-3p hsa-miR-154-5p hsa-miR-183-3p hsa-miR-6785-5p hsa-miR-6851-5p hsa-miR-92a-3p hsa-miR-4793-5p hsa-miR-15b-3p hsa-miR-6794-5p hsa-miR-3924 hsa-miR-548q hsa-miR-627-3p hsa-miR-6129 hsa-miR-382-3p hsa-miR-4510 hsa-miR-4784 hsa-miR-4762-3p hsa-miR-6797-5p hsa-miR-3157-3p hsa-miR-874-3p
hsa-miR-487b-3p hsa-miR-4307 hsa-miR-624-3p hsa-miR-6770-5p hsa-miR-4312 hsa-miR-2276-3p hsa-miR-7855-5p hsa-miR-4635 hsa-miR-3913-3p hsa-miR-6127 hsa-miR-6870-5p hsa-miR-4688 hsa-miR-7704 hsa-miR-527 hsa-miR-6743-5p
